regulation of microglial cell activation
Mus musculus, miEAA, miRPathDB GO Biological process mature

microRNAs (2):
mmu-miR-568, mmu-miR-1948-3p
